Organism: Drosophila melanogaster
Source: FlyBase phenotype annotations (phenotypic class, or the anatomical structure affected)

Genes whose perturbation gives this phenotype (1):
- Pten (Phosphatase and tensin homolog): Pten<c494> (germline clone, maternal effect) PMID:11740943

Further genes annotated to more specific terms (1):
hh

Phenotype: abdominal tracheal primordium 1
Any tracheal primordium (FBbt:00005037) that is part of some abdominal segment 1 (FBbt:00000022).
Identifier: FBbt:00000190
Parent terms: is a abdominal tracheal primordium; part of embryonic abdominal segment 1
Child terms with annotated genes: abdominal tracheal pit 1 (1)
